Gene set: potassium ion transport (GO:0006813)
Species: Caenorhabditis elegans
Database: WormEnrichr library GO Biological Process AutoRIF Predicted zscore
Set type: genes predicted for the term from their co-expression with genes already linked to it

Genes (200):
aat-5, abts-3, acy-1, acy-2, aex-3, amt-3, apt-9, arcp-1, arrd-17, arrd-6, atln-2, avr-14, bug-1, C03H5.6, C26D10.6, C29H12.6, cab-1, cah-2, cah-6, cal-4, ccb-1, cdka-1, cest-19, cha-1, che-12,
cho-1, cka-2, ckr-2, clh-2, clip-1, cmk-1, cpna-5, daf-37, dgk-1, dgk-3, dgk-5, DH11.5, dmsr-1, dmsr-8, dop-1, dop-2, dop-3, dop-5, dyc-1, dyn-1, eat-4, egl-19, egl-2, egl-21, egl-8,
exp-2, F10E7.9, F19C6.3, F21D12.3, F28E10.1, F32B5.7, F54E4.3, F54G2.1, flp-1, flp-9, fmil-1, frm-3, frm-8, frpr-9, gar-1, gar-2, gbb-1, gbb-2, glb-24, glb-25, glc-3, glr-5, gpa-7, gpcp-1, H01G02.3,
H10E21.5, hif-1, ida-1, ilcr-1, inx-1, jip-1, jnk-1, jph-1, K05F1.6, kcnl-1, kin-1, kin-2, kin-29, klp-4, kvs-3, lad-2, lec-3, lev-10, lgc-39, lgc-46, lgc-56, lge-1, lim-9, lin-14, madd-4,
marc-5, mec-1, mfsd-6, mgl-3, mpz-1, nca-2, ncx-4, nep-11, nep-21, nep-26, nhr-1, nlp-8, npr-16, npr-2, npr-3, nrsn-1, nrx-1, nssp-70, pde-1, pde-4, pdf-1, pdfr-1, pghm-1, pitp-1, plc-1,
pll-1, prhg-1, ptl-1, qui-1, rab-3, rbf-1, rga-6, rgs-6, rhgf-1, rimb-1, rpy-1, sad-1, saeg-1, sbt-1, seb-3, shk-1, shl-1, shw-1, sipa-1, slo-1, slo-2, sng-1, snt-1, snt-4, sol-1,
srsy-2, ssr-2, sto-2, sue-1, syd-1, T12A7.2, T13H5.1, T28D6.4, T28D6.5, tag-180, tax-6, tbc-16, tmc-1, tom-1, tpa-1, tpan-1, trk-1, trp-2, twk-17, twk-43, tyra-3, ubc-17, unc-1, unc-10, unc-103,
unc-104, unc-13, unc-14, unc-17, unc-18, unc-2, unc-25, unc-36, unc-41, unc-43, unc-49, unc-58, unc-7, unc-73, unc-77, unc-79, unc-80, unc-9, VM106R.1, W05H12.1, Y54G2A.26, Y73F8A.5, Y9C2UA.1, ZC581.9, ZK265.7
